Organism: Homo sapiens
Source: Gene Ontology annotations
Aspect: biological process
Evidence codes: IDA direct assay; IEA electronic annotation; ISS sequence or structural similarity

Genes annotated directly (5):
- AXIN2 (axin 2): involved in, IEA
- CAPRIN2 (caprin family member 2): involved in, ISS
- MDFI (MyoD family inhibitor): involved in, ISS
- SFRP1 (secreted frizzled related protein 1): involved in, IDA PMID:9192640
- WNT8A (Wnt family member 8A): involved in, ISS

Further genes annotated to more specific terms (3):
SMAD6 CXXC4 SMAD2

GO term: dorsal/ventral axis specification
The establishment, maintenance and elaboration of the dorsal/ventral axis. The dorsal/ventral axis is defined by a line that runs orthogonal to both the anterior/posterior and left/right axes. The dorsal end is defined by the upper or back side of an organism. The ventral end is defined by the lower or front side of an organism.
Identifier: GO:0009950
Synonyms: dorsal-ventral axis specification; dorsoventral axis specification
Parent terms: is a axis specification; part of dorsal/ventral pattern formation
Child terms with annotated genes: zygotic specification of dorsal/ventral axis (3)
